Disease: hereditary spastic paraplegia 31
Species: Mus musculus
Database: Alliance of Genome Resources disease annotations
Description: A hereditary spastic paraplegia that has material basis in mutation in the REEP1 gene on chromosome 2p11.
Identifier: DOID:0110782
Synonyms: autosomal dominant spastic paraplegia 31; autosomal dominant spastic paraplegia type 31; SPG31
Parent terms: is a autosomal dominant disease; is a hereditary spastic paraplegia
Evidence codes: IEA electronic annotation; TAS traceable author statement

Associated genes (6):
- Reep4 (receptor accessory protein 4): implicated via orthology, IEA based on ReepA (Dme)
- Reep2 (receptor accessory protein 2): implicated via orthology, IEA based on ReepA (Dme)
- Reep5 (receptor accessory protein 5): implicated via orthology, IEA based on YOP1 (Sce)
- Reep6 (receptor accessory protein 6): implicated via orthology, IEA based on YOP1 (Sce)
- Reep3 (receptor accessory protein 3): implicated via orthology, IEA based on ReepA (Dme)
- Reep1 (receptor accessory protein 1): implicated via orthology, IEA based on REEP1 (Hsa), ReepA (Dme) | implicated, TAS (Reep1<Gt(OST398247)Lex>) PMID:27638887
